axon trajectory variant WBPhenotype:0000181
Caenorhabditis elegans, WormEnrichr library Phenotypes WormBase 2018

Set type: genes associated with a phenotype

Genes (37):
adn-1, egl-44, egl-46, kal-1, mec-1, mod-5, pha-2, pst-1, rpm-1, sax-3, sax-7, sdn-1, slt-1, syg-1, ten-1, uev-3, unc-101, unc-112, unc-115, unc-119, unc-129, unc-14, unc-23, unc-33, unc-34,
unc-40, unc-5, unc-51, unc-52, unc-6, unc-61, unc-68, unc-69, unc-71, unc-73, unc-76, vab-1
